# Hypochondroplasia

Organism: Homo sapiens
Source: Orphanet rare diseases and associated genes

A primary bone dysplasia with micromelia characterized by disproportionate short stature, mild lumbar lordosis and limited extension of the elbow joints.

Associated genes (1):
- FGFR3 (fibroblast growth factor receptor 3): disease-causing germline mutation(s) (gain of function), PMID:20301650 PMID:23149434

Identifier: ORPHA:429
Parent terms: is a Primary bone dysplasia with micromelia; is a FGFR3-related chondrodysplasia
